Set: Peripheral Motor Neuropathy
Species: Homo sapiens
Database: Harmonizome dataset DisGeNET Gene-Disease Associations
Link: https://www.disgenet.org/browser/0/1/0/C0235025
Set type: disease
Association: gene-disease associations curated from genetic association studies
Measurement: genetic association by data aggregation from genome-wide association and other genetic association studies

Genes (62):
- AARS1 (alanyl-tRNA synthetase 1)
- AARS2 (alanyl-tRNA synthetase 2, mitochondrial)
- AFP (alpha fetoprotein)
- AGTPBP1 (ATP/GTP binding carboxypeptidase 1)
- AIFM1 (apoptosis inducing factor mitochondria associated 1)
- ALB (albumin)
- AMACR (alpha-methylacyl-CoA racemase)
- APTX (aprataxin)
- ATL1 (atlastin GTPase 1)
- ATP7A (ATPase copper transporting alpha)
- ATXN1 (ataxin 1)
- ATXN2 (ataxin 2)
- ATXN3 (ataxin 3)
- BSCL2 (BSCL2 lipid droplet biogenesis associated, seipin)
- CHCHD10 (coiled-coil-helix-coiled-coil-helix domain containing 10)
- CHMP1B (charged multivesicular body protein 1B)
- CXCL10 (C-X-C motif chemokine ligand 10)
- DDX20 (DEAD-box helicase 20)
- DNAJB2 (DnaJ heat shock protein family (Hsp40) member B2)
- EBF2 (EBF transcription factor 2)
- EXOSC9 (exosome component 9)
- GAN (gigaxonin)
- GARS1 (glycyl-tRNA synthetase 1)
- GART (phosphoribosylglycinamide formyltransferase, phosphoribosylglycinamide synthetase, phosphoribosylaminoimidazole synthetase)
- HINT1 (histidine triad nucleotide binding protein 1)
- HMBS (hydroxymethylbilane synthase)
- HSPB1 (heat shock protein family B (small) member 1)
- HSPB2 (heat shock protein family B (small) member 2)
- HSPB3 (heat shock protein family B (small) member 3)
- HSPB8 (heat shock protein family B (small) member 8)
- IGFALS (insulin like growth factor binding protein acid labile subunit)
- KCNK9 (potassium two pore domain channel subfamily K member 9)
- KIF1B (kinesin family member 1B)
- LY6E (lymphocyte antigen 6 family member E)
- MAD2L1BP (MAD2L1 binding protein)
- MFN2 (mitofusin 2)
- MME (membrane metalloendopeptidase)
- MPZ (myelin protein zero)
- MYH14 (myosin heavy chain 14)
- POLG (DNA polymerase gamma, catalytic subunit)
- PTEN (phosphatase and tensin homolog)
- RAB7A (RAB7A, member RAS oncogene family)
- RAB7B (RAB7B, member RAS oncogene family)
- RBM7 (RNA binding motif protein 7)
- REEP1 (receptor accessory protein 1)
- RNMT (RNA guanine-7 methyltransferase)
- SCP2 (sterol carrier protein 2)
- SETX (senataxin)
- SIGMAR1 (sigma receptor chaperone 1)
- SLC12A6 (solute carrier family 12 member 6)
- SOD1 (superoxide dismutase 1)
- SPTAN1 (spectrin alpha, non-erythrocytic 1)
- SYT2 (synaptotagmin 2)
- TARDBP (TAR DNA binding protein)
- TDRKH (tudor and KH domain containing)
- TRPV4 (transient receptor potential cation channel subfamily V member 4)
- TTR (transthyretin)
- TWNK (twinkle mtDNA helicase)
- VCP (valosin containing protein)
- VRK1 (VRK serine/threonine kinase 1)
- WARS1 (tryptophanyl-tRNA synthetase 1)
- WARS2 (tryptophanyl tRNA synthetase 2, mitochondrial)
